Organism: Homo sapiens
Source: miEAA, miRBase Pubmed precursor

microRNAs (5):
hsa-mir-1204, hsa-mir-1205, hsa-mir-1206, hsa-mir-1207, hsa-mir-1208

microRNA set: 18314482
